microRNA set: fucose-1-phosphate guanylyltransferase activity (GO:0047341)
Species: Homo sapiens
Database: miEAA, GO Annotations indirect mature

microRNAs (5):
- hsa-miR-186-5p
- hsa-miR-302b-5p
- hsa-miR-302d-5p
- hsa-miR-335-5p
- hsa-miR-4635
